Organism: Homo sapiens
Source: miEAA, miRPathDB Reactome mature

microRNAs (15):
hsa-miR-23b-3p hsa-miR-892b hsa-miR-6716-5p hsa-miR-651-3p hsa-miR-3666 hsa-miR-301a-3p hsa-miR-130b-3p hsa-miR-365a-3p hsa-miR-4295 hsa-miR-488-3p hsa-miR-653-5p hsa-miR-454-3p hsa-miR-130a-3p hsa-miR-6730-5p hsa-miR-301b-3p

microRNA set: TICAM1TRAF6-dependent induction of TAK1 complex
